# extrinsic apoptotic pathway

Organism: Mus musculus
Source: Rat Genome Database Pathway Ontology annotations
Evidence codes: ISO sequence orthology; TAS traceable author statement

The apoptotic pathway involving the death receptors-mediated route of caspase activation. Members of the tumor necrosis superfamily such as the better known Tnf-alpha (Tnf), Fas ligand or Trail elicit apoptosis via receptor-associated adapters.

Genes annotated directly (5):
- Casp3 (caspase 3): TAS PMID:17082813
- Casp7 (caspase 7): ISO PMID:17082813
- Casp8 (caspase 8): TAS PMID:17082813
- Fas (Fas cell surface death receptor): ISO PMID:17195944
- Fasl (Fas ligand): ISO PMID:16154149

Further genes annotated to more specific terms (82):
Adam17, Akt1, Bag4, Bid, Birc2, Birc3, Btk, Cav1, Cflar, Chuk, Cltc, Cyld, Dap3, Ezr, Fadd, Faim2, Ikbkb, Ikbkg, Itch, Madd, Map2k3, Map2k4, Map2k6, Map2k7, Map3k1,
Map3k3, Map3k5, Map3k7, Map4k2, Map4k3, Map4k4, Map4k5, Mapk1, Mapk10, Mapk11, Mapk14, Mapk3, Mapk8, Mapk9, Nfkb1, Nrk, Nsmaf, Pdpk1, Pik3ca, Pik3cb, Pik3cd, Pik3r1, Pik3r2, Pik3r3, Prkci,
Prkcz, Rack1, Rbck1, Rela, Rfc1, Rffl, Ripk1, Rnf11, Rnf31, Sharpin, Smpd1, Smpd2, Sqstm1, Src, Stat1, Syk, Tab1, Tab2, Tab3, Tax1bp1, Tnf, Tnfaip3, Tnfrsf10b, Tnfrsf1a, Tnfrsf1b,
Tnfsf10, Tnik, Tradd, Traf1, Traf2, Traf5, Txn1

Identifier: PW:0000106
Parent terms: is a apoptotic cell death pathway
Child terms with annotated genes: tumor necrosis factor mediated signaling pathway (54); FasL mediated signaling pathway (38); Trail mediated signaling pathway (27)
